M3 metallopeptidase family
Homo sapiens, HGNC gene groups

These genes encode zinc dependent metallopeptidases in which two of the zinc ligands are histidines in a 'HEXXH' motif. This family includes intracellular oligopeptidases. References: PMID:25378390, PMID:32847123, PMID:33669127.

Identifier: HGNC group 1438

Members (3):
- THOP1 (thimet oligopeptidase 1)
- MIPEP (mitochondrial intermediate peptidase)
- NLN (neurolysin)
